Organism: Mus musculus
Source: TFLink, small- and large-scale evidence (part 3 of 3)

Targets, continued:
Ptprb, Ptprd, Ptpre, Ptprf, Ptprk, Ptprn2, Ptprq, Ptprt, Ptpru, Ptrh1, Ptrh2, Pts, Pttg1, Pttg1ip, Puf60, Pum1, Pum2, Purb, Pus1, Pus10, Pus7, Pvalb, Pwp1, Pwp2, Pwwp2a,
Pwwp2b, Pwwp3a, Pwwp3b, Pxdn, Pxk, Pxmp2, Pxmp4, Pxn, Pxylp1, Pycr2, Pycr3, Pygb, Pygl, Pygo1, Pygo2, Pym1, Qdpr, Qng1, Qpctl, Qrfprl, Qrich1, Qrsl1, Qser1, Qsox1, Qtgal,
Qtman, Qtrt2, R3hcc1, R3hcc1l, R3hdm2, R3hdm4, Rab11a, Rab11fip2, Rab11fip3, Rab11fip4, Rab13, Rab15, Rab1a, Rab1b, Rab20, Rab23, Rab26, Rab27a, Rab30, Rab33b, Rab35, Rab36, Rab39a, Rab3a, Rab3b,
Rab3d, Rab3gap2, Rab3il1, Rab40b, Rab4b, Rab8a, Rab8b, Rab9, Rab9b, Rabep2, Rabepk, Rabgap1, Rabgef1, Rabggta, Rabggtb, Rabl2, Rabl3, Rac2, Rac3, Racgap1, Rad1, Rad21, Rad50, Rad51ap2, Rad51c,
Rad52, Rad54b, Rad54l2, Radil, Raf1, Rai1, Rai14, Ralb, Ralgapa2, Ralgapb, Ralgds, Ralgps1, Ralgps2, Raly, Ramac, Ramp3, Ran, Ranbp1, Ranbp2, Ranbp6, Ranbp9, Rap1a, Rap1b, Rap1gap, Rap1gap2,
Rap1gds1, Rap2a, Rap2c, Rapgef1, Rapgef2, Rapgef3, Rapgef4, Rapgef6, Rapgefl1, Raph1, Rara, Rarg, Rars1, Rars2, Rasa2, Rasa4, Rasal1, Rasal2, Rasal3, Rasd2, Rasgef1a, Rasgef1b, Rasgrf1, Rasgrf2, Rasgrp1,
Rasgrp2, Rasgrp3, Rasl10a, Rasl11a, Rasl12, Rasl2-9, Rassf1, Rassf10, Rassf2, Rassf7, Raver2, Rbbp4, Rbbp6, Rbck1, Rbfox3, Rbis, Rbm12b2, Rbm14, Rbm15, Rbm15b, Rbm18, Rbm19, Rbm20, Rbm24, Rbm33,
Rbm38, Rbm42, Rbm43, Rbm47, Rbm48, Rbm4b, Rbm5, Rbm6, Rbm7, Rbms2, Rbms3, Rbmxl2, Rbp4, Rbpj, Rbpms, Rbpms2, Rbsn, Rbx1, Rc3h1, Rc3h2, Rcan2, Rcbtb2, Rcc1, Rcc1l, Rcc2,
Rccd1, Rce1, Rchy1, Rcn3, Rcor3, Rcsd1, Rdh16f2, Rdh19, Rdh5, Rdm1, Rec114, Rec8, Reck, Recql, Recql4, Reep2, Reep6, Rela, Rell1, Rell2, Reln, Relt, Rem2, Repin1, Reps1,
Reps2, Rer1, Rere, Rest, Retreg1, Rev1, Rev3l, Rex1bd, Rexo1, Rexo2, Rexo4, Rexo5, Rfc1, Rfc2, Rfc3, Rfc4, Rfc5, Rfesd, Rffl, Rfk, Rflna, Rflnb, Rfng, Rft1, Rftn2,
Rfx2, Rfx3, Rfx5, Rfx6, Rfx8, Rfxap, Rgcc, Rgl1, Rgl2, Rgma, Rgp1, Rgs10, Rgs11, Rgs12, Rgs17, Rgs2, Rgs22, Rgs3, Rgs6, Rgs7, Rgs9bp, Rhbdd2, Rhbdf2, Rhbdl1, Rhbdl3,
Rhbg, Rhcg, Rheb, Rhebl1, Rhno1, Rhoa, Rhobtb1, Rhobtb2, Rhoc, Rhod, Rhof, Rhog, Rhoh, Rhoj, Rhoq, Rhot1, Rhot2, Rhpn1, Rhpn2, Ribc2, Ric3, Ric8a, Ric8b, Rictor, Rif1,
Rilp, Rilpl2, Rimbp2, Rimkla, Rimklb, Rims1, Rims4, Ring1, Rint1, Riok3, Riox2, Ripk1, Ripk4, Ripor2, Ripply2, Ripply3, Rit1, Rita1, Rlf, Rmc1, Rmdn1, Rmdn3, Rmi1, Rmi2, Rmnd1,
Rmnd5b, Rmp64, Rnaseh1, Rnaseh2a, Rnaseh2b, Rnaseh2c, Rnasek, Rnf103, Rnf111, Rnf113a2, Rnf114, Rnf121, Rnf123, Rnf128, Rnf130, Rnf135, Rnf139, Rnf14, Rnf141, Rnf144a, Rnf144b, Rnf149, Rnf152, Rnf167, Rnf170,
Rnf181, Rnf182, Rnf19b, Rnf20, Rnf207, Rnf212, Rnf214, Rnf215, Rnf217, Rnf220, Rnf31, Rnf32, Rnf38, Rnf44, Rnf6, Rnft1, Rnmt, Rnpc3, Rnpepl1, Ro60, Robo2, Robo3, Rock1, Rock2, Rogdi,
Rom1, Romo1, Ropn1l, Ror2, Rp2, Rpa1, Rpa3, Rpap1, Rpap2, Rpf1, Rpf2, Rpgr, Rpia, Rpl11, Rpl12, Rpl13a, Rpl15, Rpl18, Rpl18a, Rpl21, Rpl22l1, Rpl23a, Rpl26, Rpl27, Rpl27a,
Rpl28, Rpl30, Rpl35, Rpl35a, Rpl36a, Rpl37, Rpl5, Rpl6, Rpl7a, Rpl9, Rplp0, Rplp2, Rpn2, Rpp21, Rpp25, Rpp25l, Rpp38, Rpp40, Rprd2, Rprm, Rps10, Rps14, Rps15, Rps15a, Rps16,
Rps17, Rps19, Rps19bp1, Rps2, Rps20, Rps21, Rps23, Rps27a, Rps3, Rps4x, Rps6ka1, Rps6ka5, Rps6kb2, Rps6kc1, Rps8, Rptor, Rpusd1, Rpusd4, Rragc, Rragd, Rras, Rreb1, Rrh, Rrm2, Rrm2b,
Rrp7a, Rrp8, Rrp9, Rsl24d1, Rsph1, Rsph10b, Rsph3a, Rsph3b, Rspo1, Rspo4, Rsrc1, Rsrc2, Rsrp1, Rtbdn, Rtel1, Rtf2, Rtkn, Rtkn2, Rtl4, Rtl6, Rtn1, Rtn2, Rtn3, Rtn4, Rtn4ip1,
Rtn4r, Rtn4rl1, Rtn4rl2, Rttn, Rubcn, Rufy2, Rundc3a, Runx2, Runx3, Rusc1, Rusc2, Rusf1, Ruvbl2, Rwdd2a, Rwdd2b, Rwdd3, Rxfp1, Rxrb, Rxylt1, Rybp, S100a10, S100pbp, S1pr5, Saal1, Sack1b,
Sack1e, Sack1h, Sacm1l, Sae1, Safb, Safb2, Sall4, Samd1, Samd15, Samd4, Samd8, Samhd1, Sanbr, Sap25, Sar1b, Saraf, Sarm1, Sart3, Satb1, Satb2, Sbds, Sbf1, Sbf2, Sbk1, Sbno1,
Sbspon, Sc5d, Scaf1, Scaf8, Scamp2, Scamp3, Scamp4, Scap, Scara3, Scarb1, Scarf2, Sccpdh, Scd1, Scg3, Schip1, Scin, Sclt1, Scly, Scmh1, Scml2, Scn2a, Scn3b, Scn4b, Scn8a, Scnn1b,
Scnn1g, Sco1, Scp2, Scpep1, Scrn3, Scrt1, Sct, Scube2, Scyl1, Sdad1, Sdc4, Sdcbp, Sdccag8, Sde2, Sdf2, Sdf4, Sdha, Sdhaf2, Sdhaf3, Sdhaf4, Sdhc, Sdhd, Sdk1, Sdk2, Sec11a,
Sec11c, Sec14l1, Sec14l2, Sec14l4, Sec16a, Sec22a, Sec22b, Sec22c, Sec23a, Sec23b, Sec24a, Sec24b, Sec24c, Sec31a, Sec31b, Sec61a1, Sec61b, Sec62, Sec63, Secisbp2, Sel1l, Sel1l3, Selenof, Selenom, Selenow,
Sema3b, Sema3c, Sema3d, Sema4a, Sema4b, Sema4c, Sema4d, Sema4g, Sema5b, Sema6a, Sema6b, Sema6c, Sema6d, Senp1, Senp3, Senp6, Sephs1, Sephs2, Sepsecs, Septin10, Septin11, Septin2, Septin3, Septin4, Septin5,
Septin8, Septin9, Serac1, Serf1, Serf2, Sergef, Serhl, Serinc1, Serinc5, Serp2, Serpinb6a, Serpinb6e, Serpine2, Serpinf2, Serping1, Serpini1, Sertad2, Sertad3, Sertm1, Sesn1, Sestd1, Set, Setbp1, Setd1a, Setd1b,
Setd2, Setd5, Setd6, Setdb2, Setx, Sez6l, Sez6l2, Sf3a1, Sf3a2, Sf3b3, Sf3b4, Sf3b6, Sfi1, Sfmbt2, Sfr1, Sfrp2, Sfrp4, Sfswap, Sft2d1, Sft2d2, Sfxn2, Sfxn5, Sgcd, Sgce, Sgip1,
Sgk1, Sgk3, Sgms1, Sgpl1, Sgsh, Sgsm1, Sgsm2, Sgta, Sgtb, Sh2b1, Sh2d5, Sh2d7, Sh3bgr, Sh3bgrl2, Sh3bp1, Sh3bp2, Sh3bp5, Sh3gl3, Sh3glb2, Sh3kbp1, Sh3tc1, Sh3yl1, Shank1, Shank3, Sharpin,
Shb, Shc1, Shc3, Shcbp1l, Shd, She, Shf, Shfl, Shisa3, Shisa4, Shisa5, Shisa6, Shisa7, Shisal1, Shisal2a, Shkbp1, Shld2, Shmt1, Shoc2, Shox2, Shroom1, Shroom2, Siae, Siah1b, Siah2,
Sidt2, Sigirr, Sigmar1, Sik1, Sik2, Sik3, Sike1, Simc1, Sin3a, Sinhcaf, Sipa1, Sipa1l3, Sir2l1, Siral2, Sirpa, Sirt1, Sirt2, Sirt3, Sirt4, Six1, Six5, Ska1, Skap1, Ski, Skic2,
Skic8, Skida1, Slain1, Slain2, Slbp, Slc10a3, Slc10a4-ps, Slc11a1, Slc11a2, Slc12a2, Slc12a4, Slc12a6, Slc12a8, Slc13a3, Slc13a5, Slc15a4, Slc16a1, Slc16a10, Slc16a3, Slc16a6, Slc16a9, Slc17a7, Slc18b1, Slc19a2, Slc1a1,
Slc1a2, Slc1a5, Slc1a7, Slc20a1, Slc22a16, Slc22a21, Slc22a4, Slc22a5, Slc23a1, Slc23a2, Slc24a4, Slc25a1, Slc25a11, Slc25a12, Slc25a13, Slc25a14, Slc25a16, Slc25a22, Slc25a24, Slc25a25, Slc25a26, Slc25a27, Slc25a28, Slc25a29, Slc25a30,
Slc25a31, Slc25a35, Slc25a36, Slc25a39, Slc25a40, Slc25a5, Slc25a51, Slc25a53, Slc25a54, Slc26a2, Slc26a5, Slc27a1, Slc27a2, Slc27a3, Slc27a6, Slc28a3, Slc29a1, Slc29a3, Slc29a4, Slc2a13, Slc2a4, Slc2a6, Slc2a9, Slc30a2, Slc30a4,
Slc30a9, Slc31a2, Slc33a1, Slc34a2, Slc35a2, Slc35a4, Slc35a5, Slc35b3, Slc35b4, Slc35c1, Slc35d1, Slc35d2, Slc35e3, Slc35f1, Slc35f4, Slc35f5, Slc35f6, Slc35h1, Slc36a1, Slc36a4, Slc37a2, Slc37a3, Slc37a4, Slc38a1, Slc38a12,
Slc38a2, Slc38a3, Slc38a6, Slc38a7, Slc39a1, Slc39a13, Slc39a14, Slc39a3, Slc39a6, Slc39a7, Slc39a9, Slc40a1, Slc41a2, Slc43a1, Slc43a3, Slc44a1, Slc44a2, Slc44a3, Slc44a5, Slc45a1, Slc45a3, Slc45a4, Slc46a3, Slc47a1, Slc47a2,
Slc48a1, Slc49a4, Slc4a1, Slc4a11, Slc4a1ap, Slc4a2, Slc4a3, Slc4a4, Slc4a5, Slc50a1, Slc52a2, Slc5a1, Slc5a5, Slc5a6, Slc60a1, Slc60a2b, Slc61a1, Slc66a1, Slc66a3, Slc67a2, Slc68a1, Slc6a12, Slc6a15, Slc6a16, Slc6a17,
Slc6a2, Slc6a20a, Slc6a21, Slc6a3, Slc6a4, Slc6a5, Slc6a6, Slc6a7, Slc6a8, Slc75a1, Slc7a1, Slc7a10, Slc7a2, Slc7a4, Slc7a6, Slc7a6os, Slc8a2, Slc8a3, Slc8b1, Slc9a1, Slc9a2, Slc9a3, Slc9a5, Slc9a6, Slc9a7,
Slc9a8, Slc9b2, Slc9d1, Slco2a1, Slco5a1, Slf2, Slfnl1, Slirp, Slit2, Slitrk3, Slitrk4, Slk, Slpi, Slx4, Slx4ip, Smad2, Smad4, Smad5, Smad6, Smad7, Smarca1, Smarca4, Smarca5, Smarcc1, Smarcc2,
Smarcd1, Smarcd3, Smc1a, Smc1b, Smc5, Smchd1, Smcr8, Smdt1, Smg1, Smg5, Smg6, Smg7, Smg8, Smg9, Smim1, Smim10l1, Smim14, Smim17, Smim20, Smim29, Smim41, Smim7, Smim8, Smn1, Smoc1,
Smoc2, Smox, Smpd2, Smpd4, Smpd5, Smtn, Smu1, Smyd2, Smyd4, Snai1, Snai2, Snap23, Snap29, Snap47, Snapc1, Snapc3, Snapc4, Snapin, Snca, Sncaip, Snd1, Snf8, Snhg11, Snrk, Snrnp25,
Snrnp35, Snrnp40, Snrnp70, Snrpa, Snrpa1, Snrpb2, Snrpc, Snrpd2, Snrpd3, Snrpe, Sntb1, Sntg2, Snupn, Snx1, Snx10, Snx11, Snx12, Snx13, Snx14, Snx15, Snx19, Snx21, Snx24, Snx25, Snx29,
Snx32, Snx5, Snx7, Snx8, Snx9, Soat1, Socs2, Socs4, Socs6, Sod3, Sohlh1, Sorcs1, Sorcs3, Sord, Sos1, Sos2, Sowahb, Sowahc, Sowahd, Sox1, Sox11, Sox12, Sox5, Sox6, Sox8,
Sp1, Sp3, Sp4, Sp9, Spa17, Spaar, Spaca1, Spaca4, Spaca9, Spag1, Spag16, Spag5, Spag7, Spart, Spata1, Spata13, Spata17, Spata18, Spata2, Spata20, Spata22, Spata24, Spata3, Spata33, Spata6,
Spata6l, Spata7, Spats2, Spc24, Spc25, Spcs1, Spcs2, Spdye4b, Specc1, Specc1l, Spef1l, Speg, Spem1, Spesp1, Spg11, Spg21, Sphk1, Sphk2, Spice1, Spidr, Spin1, Spink10, Spint1, Spint2, Spmap2l,
Spmip2, Spmip7, Spmip8, Spns2, Spo11, Spock1, Spock3, Spon1, Spop, Spopl, Spout1, Spp1, Sppl3, Spr, Spred1, Spred3, Sprn, Sprtn, Spry1, Spry2, Spry4, Spryd3, Spsb1, Spsb2, Spsb3,
Spsb4, Sptb, Sptbn1, Sptbn4, Sptlc1, Sqor, Sqstm1, Sra1, Srbd1, Src, Srcin1, Srd5a2, Srd5a3, Srebf1, Srgap1, Srgap2, Srgap3, Sri, Srl, Srm, Srp14, Srp19, Srp9, Srpk2, Srpra,
Srr, Srrd, Srrm1, Srrm2, Srrm3, Srrm4, Srrt, Srsf11, Srsf12, Srsf5, Srsf9, Ss18, Ss18l1, Ss18l2, Ssb, Ssbp1, Ssbp2, Ssbp3, Ssbp4, Ssc4d, Ssc5d, Ssh1, Ssh2, Ssh3, Ssmem1,
Ssna1, Sspn, Ssr3, Ssr4, Ssrp1, Sstr2, Sstr3, Sstr4, Ssu2, Ssx2ip, St13, St3gal2, St3gal6, St6gal1, St6gal2, St6galnac3, St6galnac4, St7, St7l, St8sia3, St8sia4, St8sia6, Stac, Stac2, Stag2,
Stag3, Stam, Stam2, Stambpl1, Stard13, Stard3, Stard3nl, Stard4, Stard5, Stard6, Stard9, Stat3, Stat5a, Stat5b, Stat6, Stbd1, Stc1, Stc2, Steap1, Steap2, Steap3, Steap4, Stil, Stim2, Stimate,
Stk16, Stk17b, Stk25, Stk26, Stk31, Stk32a, Stk32c, Stk33, Stk38, Stk39, Stk4, Stk40, Stkld1, Stn1, Stoml2, Ston1, Ston2, Stox2, Stpg1, Stpg2, Stpg4, Strada, Strbp, Strip1, Strip2,
Stt3a, Stt3b, Stum, Stx11, Stx16, Stx17, Stx1b, Stx2, Stx3, Stx4a, Stxbp2, Stxbp3, Stxbp4, Stxbp5, Stxbp6, Styx, Styxl1, Sub1, Sucla2, Suco, Suds3, Sufu, Sugct, Sugp2, Sugt1,
Sulf1, Sult1d1, Sult2b1, Sumf1, Sumo3, Sun2, Suox, Supt16, Supt20, Supt4a, Supt5, Supt7l, Supv3l1, Surf1, Surf2, Surf4, Surf6, Susd3, Suv39h1, Suv39h2, Sv2a, Sv2b, Sv2c, Svbp, Svop,
Swi5, Syce1, Syce2, Syce3, Sycp2, Syde2, Syk, Sympk, Syn1, Syn3, Sync, Syncrip, Syndig1, Syndig1l, Syne1, Syne2, Syne3, Syne4, Syngap1, Syngr1, Syngr3, Synj1, Synj2, Synm, Synpo,
Syp, Sys1, Syt10, Syt14, Syt15, Syt16, Syt2, Syt5, Syt7, Syt8, Syvn1, Szrd1, Szt2, T, Tab2, Tab3, Tacc3, Tada2a, Tada2b, Tada3, Taf12, Taf13, Taf1c, Taf3, Taf4,
Taf5l, Taf6, Taf6l, Taf7l2, Taf8, Taf9b, Tafa1, Tafa4, Tafa5, Tagln, Tal1, Tal2, Taldo1, Tamm41, Tanc1, Tanc2, Tango2, Taok2, Tap2, Tapbp, Tapt1, Tarbp2, Tardbp, Tars1, Tas2r40,
Tasp1, Tatdn1, Tatdn2, Tatdn3, Tax1bp1, Tax1bp3, Tbc1d1, Tbc1d10a, Tbc1d13, Tbc1d14, Tbc1d16, Tbc1d17, Tbc1d19, Tbc1d2, Tbc1d20, Tbc1d22a, Tbc1d23, Tbc1d24, Tbc1d25, Tbc1d2b, Tbc1d31, Tbc1d32, Tbc1d5, Tbc1d7, Tbc1d9,
Tbc1d9b, Tbcb, Tbccd1, Tbcel, Tbck, Tbkbp1, Tbl1x, Tbl1xr1, Tbl2, Tbpl1, Tbrg1, Tbrg4, Tbx15, Tbx3, Tbx4, Tbx5, Tcaf1, Tcaim, Tcea1, Tcea2, Tceal3, Tceanc, Tceanc2, Tcf12, Tcf15,
Tcf25, Tcf4, Tcf7l2, Tchp, Tcirg1, Tcp11, Tcta, Tctn1, Tctn3, Tdg, Tdh, Tdp1, Tdp2, Tdpoz2, Tdrd12, Tdrd3, Tdrd5, Tdrd7, Tdrkh, Tdrp, Tead2, Tec, Tecpr1, Tecr, Tecta,
Tedc1, Tedc2, Teddm2, Tef, Tekt2, Telo2, Ten1, Tenm1, Tenm2, Tenm4, Tent2, Tent5c, Tent5d, Tep1, Terf2, Tert, Tes, Tesc, Tescl, Tesk1, Tespa1, Tet2, Tet3, Tex101, Tex12,
Tex14, Tex15, Tex19.1, Tex2, Tex261, Tex30, Tfap2c, Tfap4, Tfb2m, Tfdp1, Tfdp2, Tfe3, Tfeb, Tfg, Tfip11, Tfrc, Tgfb1, Tgfb3, Tgfbi, Tgfbr1, Tgfbr3l, Tgfbrap1, Tgif1, Tgif2, Tgm1,
Tgm2, Tgs1, Tgtp1, Tgtp2, Tha1, Thap2, Thap4, Thap7, Thbs3, Thbs4, Them4, Them7, Themis2, Thg1l, Thnsl1, Thoc1, Thoc3, Thoc7, Thop1, Thra, Thrap3, Thsd1, Thsd4, Thsd7a, Thsd7b,
Thtpa, Thumpd3, Tia1, Tial1, Tiam1, Tifa, Tigar, Tigd2, Tigd3, Tigd5, Timcc, Timeless, Timm10b, Timm17a, Timm17b, Timm21, Timm23, Timm44, Timm50, Timm8a1, Timm8b, Timmdc1, Timp3, Tinf2, Tiprl,
Tirap, Tjap1, Tjp1, Tk2, Tkt, Tlcd1, Tlcd3a, Tle1, Tle2, Tle3, Tle4, Tle5, Tle6, Tlk1, Tlk2, Tll2, Tln1, Tlr1, Tm2d1, Tm2d2, Tm6sf2, Tm7sf2, Tm7sf3, Tm9sf2, Tma16,
Tma7, Tmbim1, Tmbim4, Tmbim6, Tmc3, Tmc5, Tmc6, Tmcc1, Tmcc3, Tmco1, Tmco6, Tmed4, Tmed5, Tmed6, Tmed7, Tmed9, Tmem106b, Tmem106c, Tmem107, Tmem108, Tmem115, Tmem116, Tmem117, Tmem120a, Tmem120b,
Tmem121, Tmem121b, Tmem126b, Tmem127, Tmem128, Tmem129, Tmem130, Tmem131, Tmem132a, Tmem132c, Tmem135, Tmem145, Tmem147, Tmem14c, Tmem151a, Tmem151b, Tmem161b, Tmem164, Tmem167, Tmem167b, Tmem168, Tmem169, Tmem170, Tmem170b, Tmem171,
Tmem175, Tmem177, Tmem178, Tmem178b, Tmem179b, Tmem18, Tmem183a, Tmem184a, Tmem184b, Tmem185a, Tmem185b, Tmem19, Tmem192, Tmem198, Tmem201, Tmem203, Tmem209, Tmem214, Tmem216, Tmem218, Tmem219, Tmem220, Tmem221, Tmem222, Tmem225,
Tmem230, Tmem234, Tmem235, Tmem237, Tmem248, Tmem25, Tmem252, Tmem256, Tmem259, Tmem260, Tmem266, Tmem268, Tmem271rt, Tmem275, Tmem33, Tmem35b, Tmem38a, Tmem38b, Tmem39a, Tmem39b, Tmem42, Tmem43, Tmem47, Tmem51, Tmem53,
Tmem54, Tmem59, Tmem59l, Tmem60, Tmem62, Tmem63a, Tmem63b, Tmem64, Tmem68, Tmem70, Tmem74, Tmem79, Tmem80, Tmem87b, Tmem88, Tmem8b, Tmem91, Tmem97, Tmem9b, Tmf1, Tmie, Tmod1, Tmprss12, Tmsb10, Tmsb15a,
Tmt1a, Tmub1, Tmub2, Tmx1, Tmx2, Tmx4, Tnfaip1, Tnfaip2, Tnfaip3, Tnfaip8, Tnfaip8l1, Tnfaip8l3, Tnfrsf11a, Tnfrsf12a, Tnfrsf19, Tnfrsf1a, Tnfrsf1b, Tnfrsf25, Tnfrsf9, Tnfsf12, Tnfsfm13, Tnip1, Tnip2, Tnk1, Tnk2,
Tnks2, Tnmd, Tnni1, Tnnt1, Tnpo1, Tnpo3, Tnrc18, Tns1, Tns2, Tns3, Tob1, Tob2, Toe1, Togaram2, Tollip, Tom1l2, Tomm20l, Tomm22, Tomm6, Tomm7, Top1mt, Top2a, Top3b, Top6bl, Topaz1,
Topbp1, Tor1a, Tor1aip1, Tor1aip2, Tor1b, Tor2a, Tor3a, Tox, Tox2, Tox3, Tpcn1, Tpd52, Tpd52l1, Tpgs2, Tpi1, Tpm1, Tpm2, Tpm3, Tpmt, Tpr, Tpra1, Tpst2, Tpx2, Trabd, Trabd2b,
Tradd, Traf1, Traf2, Traf3, Traf4, Traf5, Traf6, Traf7, Trafd1, Traj18, Traj19, Traj2, Traj3, Traj47, Trak2, Tram1, Trank1, Trap1, Trappc1, Trappc10, Trappc13, Trappc14, Trappc2, Trappc2b, Trappc2l,
Trappc3, Trappc5, Trappc6a, Trappc8, Trarg1, Trav13-5, Trav6-3, Treml2, Trf, Trh, Triap1, Trib1, Trib3, Trim11, Trim13, Trim14, Trim2, Trim23, Trim25, Trim26, Trim27, Trim28, Trim29, Trim3, Trim32,
Trim36, Trim39, Trim41, Trim45, Trim46, Trim47, Trim59, Trim62, Trim66, Trim68, Trim8, Trim9, Triobp, Trip10, Trip11, Trip12, Trip13, Trip4, Trmo, Trmt10a, Trmt10c, Trmt112, Trmt1l, Trmt2a, Trmt2b,
Trmt44, Trmt5, Trmt6, Trmt61a, Trmt9b, Trmu, Trnau1ap, Tro, Trp53bp1, Trp53bp2, Trp53i13, Trp53inp1, Trp53inp2, Trp53rka, Trp53rkb, Trp73, Trpc4, Trpc4ap, Trpc5, Trpm2, Trpm3, Trpm4, Trpm7, Trpm8, Trps1,
Trpt1, Trpv4, Trrap, Trub2, Tsc1, Tsc2, Tsc22d1, Tsc22d2, Tsc22d4, Tsen15, Tsen2, Tsen34, Tsen54, Tsfm, Tsga10, Tshz2, Tshz3, Tsn, Tsnax, Tsnaxip1, Tspan11, Tspan12, Tspan14, Tspan17, Tspan18,
Tspan2, Tspan32, Tspan4, Tspan5, Tspan7, Tspan9, Tspear, Tspo, Tspoap1, Tspyl2, Tsr1, Tssk3, Ttbk2, Ttc1, Ttc13, Ttc16, Ttc21a, Ttc28, Ttc3, Ttc34, Ttc39a, Ttc39d, Ttc4, Ttc7, Ttc7b,
Ttc8, Ttc9, Ttk, Ttl, Ttll12, Ttll13, Ttll4, Ttll5, Ttll6, Ttll7, Ttll8, Ttpa, Ttpal, Ttyh1, Tuba3a, Tuba4a, Tuba8, Tubb2a, Tubb2b, Tubb4b, Tubb5, Tubd1, Tubg2, Tubgcp2, Tubgcp3,
Tubgcp6, Tulp3, Tunar, Tusc2, Tut4, Tut7, Tvp23b, Twf1, Twf2, Twnk, Txlna, Txn2, Txndc11, Txndc16, Txndc17, Txndc5, Txndc9, Txnip, Txnl1, Txnl4a, Txnl4b, Txnrd1, Txnrd2, Tyms, Tyro3,
Tyw1, Tyw3, Tyw5, Tzmp1, U2surp, Uap1, Uap1l1, Uba3, Uba52, Uba6, Ubald2, Ubb, Ubc, Ube2a, Ube2b, Ube2c, Ube2d1, Ube2e2, Ube2fb, Ube2g1, Ube2g2, Ube2i, Ube2j1, Ube2m, Ube2n,
Ube2q2, Ube2r2, Ube2s, Ube2t, Ube2v1, Ube2w, Ube3a, Ube3b, Ube3c, Ube4a, Ube4b, Ubfd1, Ubiad1, Ubl3, Ubl4a, Ublcp1, Ubn1, Ubn2, Ubox5, Ubqln2, Ubqln4, Ubr1, Ubr4, Ubr7, Ubtd1,
Ubxn1, Ubxn10, Ubxn11, Ubxn2a, Ubxn2b, Ubxn4, Ubxn6, Ubxn8, Uchl1, Uchl3, Uchl5, Uck1, Uck2, Uckl1, Ucn2, Ucp2, Uevld, Ufl1, Ufm1, Ufsp1, Ufsp2, Uggt1, Uggt2, Ugp2, Uhmk1,
Uhrf1, Uhrf2, Ulk1, Ulk2, Ulk3, Ulk4, Umad1, Umps, Unc119, Unc119b, Unc13a, Unc13b, Unc45b, Unc5a, Unc5c, Unc5d, Unc80, Ung, Unk, Unkl, Upp1, Upp2, Uqcc1, Uqcc2, Uqcc6,
Uqcrc1, Uqcrc2, Uqcrq, Urb1, Urb2, Uros, Use1, Usf2, Uso1, Usp1, Usp13, Usp16, Usp18, Usp19, Usp2, Usp20, Usp21, Usp24, Usp25, Usp28, Usp29, Usp3, Usp33, Usp34, Usp35,
Usp4, Usp40, Usp42, Usp43, Usp45, Usp46, Usp48, Usp49, Usp53, Usp8, Uspl1, Utp11, Utp14b, Utp15, Utp23, Utp25, Utp3, Utp4, Uvssa, Uxs1, Vac14, Vamp4, Vamp5, Vamp8, Vangl1,
Vangl2, Vapb, Vars2, Vash1, Vash2, Vasn, Vasp, Vav1, Vav2, Vav3, Vax2, Vdac2, Vdr, Vegfa, Vegfb, Vezt, Vgf, Vgll2, Vgll4, Vhl, Vil1, Vipas39, Vipr2, Vkorc1, Vldlr,
Vma12, Vma22, Vmac, Vmn1r1, Vmn1r4, Vmn1r40, Vmn1r41, Vmn1r53, Vmn2r7, Vmp1, Vopp1, Vpreb1a, Vps11, Vps13b, Vps13c, Vps13d, Vps18, Vps26a, Vps26b, Vps26c, Vps28, Vps33b, Vps37a, Vps37b, Vps37c,
Vps4b, Vps50, Vps51, Vps72, Vps8, Vps9d1, Vrk2, Vrk3, Vsig10, Vsir, Vstm2a, Vstm2b, Vstm2l, Vstm4, Vta1, Vtcn1, Vti1b, Vwa3b, Vwa7, Vwa8, Vwc2, Vwce, Vxn, Wac, Wapl,
Wars1, Wasf2, Washc1, Washc5, Wasl, Wbp11, Wbp1l, Wdfy1, Wdhd1, Wdr11, Wdr12, Wdr17, Wdr25, Wdr26, Wdr3, Wdr31, Wdr35, Wdr37, Wdr4, Wdr44, Wdr46, Wdr47, Wdr53, Wdr54, Wdr7,
Wdr70, Wdr73, Wdr81, Wdr82, Wdr83, Wdr83os, Wdr86, Wdr89, Wdr90, Wdr91, Wdr93, Wee2, Wfdc10, Wfdc13, Wfdc2, Wfdc3, Wfs1, Whr1, Whrn, Wipf1, Wipf2, Wipf3, Wiz, Wls, Wnk2,
Wnk4, Wnt1, Wnt10b, Wnt2b, Wnt5a, Wnt6, Wnt7a, Wnt7b, Wnt9b, Wsb2, Wtap, Wtip, Wwc2, Wwox, Wwp1, Wwp2, Wwtr1, Xbp1, Xiap, Xkr5, Xkr6, Xkr8, Xndc1, Xntrpc, Xpnpep1,
Xpnpep3, Xpo1, Xpo4, Xpo5, Xpr1, Xrcc1, Xrcc2, Xrcc3, Xrcc4, Xrcc6, Xrn1, Xrra1, Xtbd1, Xxylt1, Xylt1, Xylt2, Yae1d1, Yap1, Yars1, Ybx2, Yeats2, Yeats4, Yes1, Yif1b, Yipf2,
Yipf3, Yipf6, Yjefn3, Yju2b, Ylpm1, Yme1l1, Yod1, Ypel3, Yrdc, Ythdc1, Ythdf1, Ythdf2, Ywhab, Ywhah, Ywhaq, Ywhaz, Zap70, Zbed4, Zbed6, Zbtb1, Zbtb12, Zbtb14, Zbtb16, Zbtb17, Zbtb18,
Zbtb20, Zbtb22, Zbtb24, Zbtb25, Zbtb26, Zbtb33, Zbtb35, Zbtb37, Zbtb38, Zbtb39, Zbtb41, Zbtb44, Zbtb45, Zbtb47, Zbtb48, Zbtb49, Zbtb6, Zbtb7a, Zbtb7b, Zbtb8b, Zbtb8os, Zbtb9, Zc2hc1a, Zc2hc1c, Zc3h10,
Zc3h11a, Zc3h11d, Zc3h12a, Zc3h12c, Zc3h15, Zc3h18, Zc3h3, Zc3h4, Zc3h7a, Zc3hav1, Zcchc17, Zcchc4, Zcrb1, Zdhhc13, Zdhhc14, Zdhhc16, Zdhhc17, Zdhhc18, Zdhhc2, Zdhhc21, Zdhhc24, Zdhhc3, Zdhhc4, Zdhhc5, Zdhhc6,
Zdhhc7, Zdhhc8, Zdhhc9, Zeb1, Zeb2, Zer1, Zfand2a, Zfand2b, Zfand3, Zfand4, Zfand5, Zfas1, Zfc3h1, Zfhx2, Zfp101, Zfp105, Zfp106, Zfp119a, Zfp12, Zfp142, Zfp146, Zfp148, Zfp184, Zfp185, Zfp2,
Zfp202, Zfp213, Zfp217, Zfp236, Zfp24, Zfp248, Zfp251, Zfp26, Zfp266, Zfp27, Zfp275, Zfp277, Zfp28, Zfp280b, Zfp282, Zfp287, Zfp322a, Zfp346, Zfp354a, Zfp354c, Zfp358, Zfp365, Zfp37, Zfp382, Zfp384,
Zfp385a, Zfp385c, Zfp386, Zfp39, Zfp395, Zfp397, Zfp41, Zfp414, Zfp423, Zfp438, Zfp444, Zfp449, Zfp467, Zfp473, Zfp507, Zfp511, Zfp512b, Zfp513, Zfp516, Zfp518b, Zfp521, Zfp523, Zfp524, Zfp526, Zfp532,
Zfp536, Zfp553, Zfp558, Zfp560, Zfp563, Zfp566, Zfp568, Zfp57, Zfp579, Zfp580, Zfp583, Zfp592, Zfp597, Zfp607b, Zfp608, Zfp609, Zfp612, Zfp618, Zfp628, Zfp629, Zfp637, Zfp639, Zfp64, Zfp641, Zfp644,
Zfp661, Zfp663, Zfp667, Zfp672, Zfp68, Zfp687, Zfp688, Zfp69, Zfp691, Zfp696, Zfp697, Zfp7, Zfp703, Zfp706, Zfp707, Zfp709, Zfp710, Zfp715, Zfp740, Zfp768, Zfp770, Zfp771, Zfp784, Zfp786, Zfp787,
Zfp788, Zfp791, Zfp804b, Zfp810, Zfp819, Zfp82, Zfp827, Zfp830, Zfp846, Zfp850, Zfp853, Zfp865, Zfp866, Zfp871, Zfp872, Zfp882, Zfp9, Zfp942, Zfp944, Zfp945, Zfp946, Zfp958, Zfp961, Zfp974, Zfpl1,
Zfpm1, Zfpm2, Zfr2, Zfx, Zfyve16, Zfyve19, Zfyve21, Zfyve27, Zfyve28, Zgpat, Zgrf1, Zhx1, Zhx2, Zic4, Zkscan1, Zkscan17, Zkscan3, Zkscan5, Zkscan6, Zkscan8, Zmat1, Zmat3, Zmat4, Zmiz1, Zmiz2,
Zmym1, Zmym3, Zmym6, Zmynd11, Zmynd12, Zmynd15, Zmynd19, Zmynd8, Znfx1, Znhit1, Znhit3, Znhit6, Znrd2, Znrf1, Znrf2, Zp1, Zpbp2, Zpr1, Zranb3, Zrsr2, Zscan12, Zscan2, Zscan20, Zscan21, Zswim1,
Zswim3, Zswim4, Zswim6, Zswim8, Zswim9, Zw10, Zwint, Zyx, Zzz3

Transcription factor: Btaf1 (B-TFIID TATA-box binding protein associated factor 1)
